# L-428

Organism: Homo sapiens
Source: Enrichr library DepMap CRISPR GeneDependency CellLines 2023
Set type: genes whose CRISPR knockout reduces the fitness of a cancer cell line
Resource: https://depmap.org/

Genes (319):
PIGS, NDUFS2, MRPL44, GADD45GIP1, COX6B1, KCTD9, KRTAP5-1, CHUK, POLR2M, PTMS, RALGAPA1, NPEPPS, UNC119, OR10A4, FAM25A, TAF5L, SLC6A8, ALG10B, IMPDH1, VPS4A, RHOT1, PARL, PRUNE1, TUBB3, ADAM11,
POTEH, HK2, SEMA3F, SNAP29, RAD51B, FOXM1, GUCA2A, GPATCH1, NUTM2A, MRPL17, AQP7, CD2BP2, H2AC25, CA5A, SNRNP48, PRAMEF18, MRPL58, ADAT3, H2AC7, CHD8, CDS2, BRD2, COX4I2, CCDC88B, GATA3,
SPAG5, LLPH, TBL1XR1, MRPS26, FEM1A, STN1, C17orf58, MRPL50, COX18, GPATCH8, PHF12, JUNB, DLGAP5, TOR2A, SLC7A5, LRRC37A2, ASPM, EHMT2, GMNN, FADD, PSTK, SDHAF2, C1orf122, CCND2, SLX9,
ABHD17A, GFM1, INTS15, ATP5MG, NMNAT1, PDPR, RANBP1, TRIM61, HIGD2A, H2BC3, SEPHS2, AQP12B, NT5C3B, SINHCAF, GART, CDK6, ITGA2B, TSPYL5, MIMS1, ATP1B3, GZMH, LGALS9, AMBRA1, TACC3, RGPD4,
ALX3, DND1, PARS2, CLUH, SLIRP, DHX35, SFTA2, RFFL, OR4D10, KIF18B, ZNHIT1, NAMPT, CNN2, RNF168, PYURF, HEXIM1, POTEM, SEC62, SPMAP1, OLFML3, PSMF1, SDR39U1, SCRN2, FAM161B, LCE3D,
CCNB1IP1, LCE1B, UGT1A3, SLC4A7, MRPL20, HMGN1, MXRA7, CDV3, OR4C46, RNASEH2C, XRCC2, NDUFB4, ARHGAP11A, FOXO3, TNNT2, SLC25A5, PPP6C, FAM168A, RBM10, BRI3, PI4KB, SMARCD1, KCND3, PPME1, ADSS2,
NACA2, STAT6, GJA3, ZNF273, TSC22D2, SPTSSA, RNF212B, CHTF8, TTLL11, KPNA2, KRTAP4-3, H3-4, CBFB, FPGS, RAB7A, FOXD4L5, FOXO3B, DDN, LAGE3, IPPK, ZNF468, CYB5B, ARF6, RND1, FAF2,
TSSK4, MRPL12, LCN10, SDHB, SUZ12, PROCA1, MIOS, TRIM33, SP3, MRPL28, COMT, ZC3H13, MAPRE1, AGAP9, FOXK1, RFK, OR1E2, CTAGE9, EEFSEC, AP3S1, LSM12, KRABD5, MRPL24, IGLON5, MRPL9,
MRPS2, TUFM, ANKRD11, BLTP2, LRRC37A3, VPS52, TIAL1, SLC7A1, GPAT2, SFR1, LENG8, MRPL15, RIPK3, YPEL1, HNRNPA1L2, DPH1, TEN1, TAF13, PFAS, C16orf86, DUXA, SERF2, ARL10, DERL2, CACYBP,
TRIM28, PRR22, CMC1, PC, CCDC43, HNRNPA1, SCRT1, ITPKA, AK2, NFE2L3, OR4K1, NDUFA7, REL, HCN2, IFITM2, PIN4, PPP6R3, IL13RA1, MYO18A, PRPF39, EPHA10, MANF, KRTAP10-9, C9orf78, ENDOG,
CEBPA, BATF3, GSTM2, PIP5KL1, CUL2, IMPDH2, PDZK1, CAMLG, RPS6KA4, DLST, C1QBP, SRRM2, MED7, LCE3C, DCST2, ATP5ME, VPS16, DNAJC19, UCHL5, STARD7, TAF6L, GLRX5, NDUFA8, MYG1, SSBP1,
COA7, COXFA4, MRPL47, KRTAP5-3, INTS14, GOLGA6D, SEPSECS, SLC20A1, MRPL23, UBE2V1, RAB34, NDUFA13, MEIS3, NFKBIB, H3C11, CACNB3, TIMM8A, POT1, ATP5MC2, IRF4, TNFAIP3, BTAF1, OR6C6, FAM91A1, GOLGA8R,
UTP14A, MIX23, CHMP1A, LTB4R, TFAP4, CTC1, EIF4E2, DPM2, BRAP, UBE2G2, MRPS25, DNM1, BBLN, GNPNAT1, SDHA, EZH2, ELOF1, UQCRB, POM121
